Eudromia elegans: curated Gene Ontology annotations
Source: UniProt-GOA
Evidence codes: ISS sequence or structural similarity

cytoplasm (cellular component, GO:0005737)
- CRYAA (Alpha-crystallin A chain): located in, ISS

nucleus (cellular component, GO:0005634)
- CRYAA: located in, ISS

protein homodimerization activity (molecular function, GO:0042803)
- CRYAB (Alpha-crystallin B chain): enables, ISS
